NAN-190 hydrobromide
Homo sapiens, DSigDB

Evidence: ChEMBL activity

Targets (1):
- GLA (galactosidase alpha): Potency 10000.0 nM
